Organism: Canis lupus familiaris
Source: Gene Ontology annotations
Aspect: biological process
Evidence codes: IBA biological aspect of ancestor; IEA electronic annotation

Genes annotated directly (3):
- KLHL41 (kelch like family member 41): involved in, IEA
- LEMD2 (LEM domain nuclear envelope protein 2): involved in, IEA
- MYLK2 (myosin light chain kinase 2): involved in, IEA

Genes annotated directly: involved in, IBA; IEA (4):
- MYF5 (myogenic factor 5)
- MYF6 (myogenic factor 6)
- MYOD1 (myogenic differentiation 1)
- MYOG (myogenin)

Further genes annotated to more specific terms (4):
- MEGF10 (multiple EGF like domains 10)
- MSTN (myostatin)
- PAX7 (paired box 7)
- SIX4 (SIX homeobox 4)

GO term: skeletal muscle cell differentiation
The process in which a relatively unspecialized cell acquires specialized features of a skeletal muscle cell, a somatic cell located in skeletal muscle.
Identifier: GO:0035914
Parent terms: is a cell differentiation; part of skeletal muscle tissue development
Child terms with annotated genes: skeletal muscle satellite cell differentiation (4); skeletal muscle fiber differentiation (1)
